Set: TG(20:2n6/24:0/22:6(4Z,7Z,10Z,13Z,16Z,19Z))
Species: Homo sapiens
Database: Harmonizome dataset HMDB Metabolites of Enzymes
Link: http://www.hmdb.ca/metabolites/HMDB53353
Set type: metabolite
Association: protein-metabolite associations by manual literature curation
Measurement: association by literature curation

Genes (34):
LPL, CETP, LIPF, P4HB, CD36, MGLL, APOE, PLB1, PNLIP, PNLIPRP1, APOC3, SLC27A1, PNPLA3, LIPG, APOA5, MOGAT2, DGAT2, LIPA, PNLIPRP2, MTTP, DGAT1, CPT2, PNPLA4, APOB, CPT1A,
APOA1, MOGAT1, CEL, CPT1B, LIPC, CES1, LIPE, MOGAT3, APOA4
